Organism: Bos taurus
Source: Gene Ontology annotations
Aspect: cellular component
Evidence codes: IBA biological aspect of ancestor; IDA direct assay; IEA electronic annotation; ISS sequence or structural similarity

Genes annotated directly (14):
- ASPM: located in, IEA | is active in, IBA
- AURKA (aurora kinase A): is active in, IBA | located in, IDA (part of blastocyst) PMID:17687118; ISS; IEA
- CEP19 (centrosomal protein 19): is active in, IBA | located in, ISS; IEA
- CEP44 (centrosomal protein 44): is active in, IBA | located in, IEA; ISS
- DIAPH3 (diaphanous related formin 3): is active in, IEA
- DYNC2I1 (dynein 2 intermediate chain 1): colocalizes with, IEA
- KIF11 (kinesin family member 11): colocalizes with, IEA | located in, IEA
- KIF2A (kinesin family member 2A): colocalizes with, IEA; ISS | located in, IEA
- PSRC1 (proline and serine rich coiled-coil 1): colocalizes with, ISS; IBA | located in, IEA
- SPDL1: is active in, IBA | located in, IEA; ISS
- TPT1 (tumor protein, translationally-controlled 1): located in, ISS
- TPX2 (TPX2 microtubule nucleation factor): located in, IEA | colocalizes with, IBA
- UMOD (uromodulin): located in, IEA; ISS
- UNC119 (unc-119 lipid binding chaperone): located in, IEA; ISS | is active in, IBA

Genes annotated directly: located in, IEA (80):
A0A3Q1MR28 AAAS ABRAXAS2 ALPK1 BCCIP BIRC6 BRCC3 CALM CALM2 CDC14A CDC25B CEP104 CEP85 CEP89 CETN1 CKAP2L CKAP5 CTDP1 CTNNB1 CUL3 DDX11 DYNC1I1 DYNC1LI1 EFHC1 ENKD1
F1MFW0 FAM110A FBF1 GNAI1 GOLGA2 HAUS1 HSF1 INPPL1 KANSL3 KATNA1 KATNAL1 KATNAL2 KATNB1 KNTC1 MAD1L1 MAP10 MAPKBP1 MAPRE1 MCRS1 NEDD9 NEK2 NEK6 NEK7 NIN NUP62
ODF2 POC1B PPP2CA PPP2CB RAD21 RAE1 RALBP1 RASSF1 RGS14 RMDN1 RMDN2 RMDN3 SACK1D TBCCD1 TMEM201 TOPBP1 TOPORS TTC28 TUBGCP2 TUBGCP3 TUBGCP4 TUBGCP5 TUBGCP6 UNC119B UXT
VPS4A VPS4B WDR62 YPEL5 ZW10

Genes annotated directly: is active in, IBA (5):
- AURKB (aurora kinase B)
- CENPF (centromere protein F)
- PLK5 (polo like kinase 5 (inactive))
- MTCL1 (microtubule crosslinking factor 1)
- CEP63 (centrosomal protein 63)

Genes annotated directly: located in, ISS; IEA (6):
AUNIP, CFAP53, PKP4, POC1A, SBDS, SPAST

Genes annotated directly: is active in, IBA | located in, IEA (7):
ANKRD53 CEP95 CSPP1 LATS1 LATS2 NEDD1 PLK1

Further genes annotated to more specific terms (19):
CEP250, CNTRL, EML1, FAM161A, GIT1, KASH5, KAT5, KIF20B, KLHL21, MISP, NDE1, NSMCE1, SMC3, SPAG5, SPOUT1, STAG1, STAG2, TUBG1, UBXN2B

GO term: spindle pole
Either of the ends of a spindle, where spindle microtubules are organized; usually contains a microtubule organizing center and accessory molecules, spindle microtubules and astral microtubules.
Identifier: GO:0000922
Parent terms: is a cellular anatomical structure; part of spindle
Child terms with annotated genes: polar microtubule (4); spindle pole centrosome (7); meiotic spindle pole (2); mitotic spindle pole (28)
